microRNA set: trans-Golgi network membrane organization (GO:0098629)
Species: Mus musculus
Database: miEAA, GO Annotations indirect mature

microRNAs (2):
mmu-miR-26a-5p, mmu-miR-190a-5p
